Structure: lens fiber cell
Species: Danio rerio
Database: Alliance of Genome Resources curated wild-type expression
Description: A  vertebrate lens cell that is any of the elongated, tightly packed cells that make up the bulk of the mature lens in a camera-type eye.
Identifier: ZFA:0009401
Parent terms: is a anatomical entity; is a cell; part of lens
Aspect: zebrafish anatomy

Genes expressed here (13):
- mipb (major intrinsic protein of lens fiber b): (Pharyngula:Prim-5, immunohistochemistry) PMID:30025131; (Hatching:Long-pec, immunohistochemistry) PMID:30025131; 3 more
- cryaa (crystallin, alpha A): (Larval:Day 6, RNA-seq) PMID:38705506; (Hatching:Long-pec, RNA-seq) PMID:38705506; 4 more
- cryabb (crystallin, alpha B, b): (Larval:Protruding-mouth, RNA-seq) PMID:38705506; (Larval:Day 6, RNA-seq) PMID:38705506; 4 more
- cryaba (crystallin, alpha B, a): (Larval:Day 5, RNA-seq) PMID:38705506; (Pharyngula:Prim-5, RNA-seq) PMID:38705506; 4 more
- mipa (major intrinsic protein of lens fiber a): (Adult, western) PMID:30025131; (Pharyngula:Prim-5, RNA-seq) PMID:38705506; 9 more
- celf1 (cugbp, Elav-like family member 1): (Hatching:Long-pec, RNA in situ) PMID:31037784
- lim2.1 (lens intrinsic membrane protein 2.1): (Larval:Day 4, RNA-seq) PMID:38705506; (Larval:Day 6, RNA-seq) PMID:38705506; 4 more
- mab21l1 (mab-21-like 1): (Larval:Day 4, RNA-seq) PMID:38705506; (Pharyngula:Prim-5, RNA-seq) PMID:38705506; 4 more
- pitx3 (paired-like homeodomain 3): (Larval:Protruding-mouth, RNA-seq) PMID:38705506; (Larval:Day 4, RNA-seq) PMID:38705506; 4 more
- sparcl1 (SPARC-like 1): (Larval:Day 6, RNA-seq) PMID:38705506; (Larval:Protruding-mouth, RNA-seq) PMID:38705506; 4 more
- rbm24a (RNA binding motif protein 24a): (Larval:Protruding-mouth, RNA in situ) PMID:32170011; (Larval:Day 4, RNA-seq) PMID:38705506; 6 more
- plod3 (procollagen-lysine, 2-oxoglutarate 5-dioxygenase 3): (Pharyngula:Prim-15, RNA in situ) PMID:31669351
- sox1a (SRY-box transcription factor 1a): (Larval:Day 6, RNA-seq) PMID:38705506; (Larval:Day 4, RNA-seq) PMID:38705506; 4 more
